Gene set: Aromatic amino acid decarboxylase deficiency
Species: Homo sapiens
Database: Enrichr library Rare Diseases AutoRIF ARCHS4 Predictions
Set type: genes associated with a disease
Resource: https://amp.pharm.mssm.edu/geneshot/

Genes (200):
ABCD1, ACSL1, ADA2, ADAM12, ADAMTSL4, ADD2, ADIPOQ, AGPAT2, ALDOA, ALPL, AMPD2, ANGPTL2, ANGPTL7, AOC3, AP5B1, APOBR, AQP7, ARFGAP2, ARHGEF40, ASIC4, ATG13, BCORL1, BRF1, BTNL9, C5AR1,
CD14, CD300LG, CD68, CEBPA, CFP, CHAD, CHRDL1, CICP3, CIDEC, COL10A1, CORO7, CRH, CRMP1, CSF1, CSH1, CSH2, CSHL1, CXCL12, CXXC1, CYP19A1, DACT2, DENND1A, DGAT2, DMP1, DOT1L,
DPP7, DPYSL5, DUSP1, ECM2, EGLN2, EGR1, ELAVL4, ENO2, FCGRT, FEZF1, FOXO4, GAA, GAB2, GABRE, GGT5, GH2, GPD1, GPR78, GRAMD1A, GRB2, GRINA, GRIPAP1, GRN, GSE1, GYG2,
HCK, HDAC5, HK3, HSD3B1, IBSP, IFNGR2, INSM2, IQSEC1, ISLR2, JUNB, KDM6B, KIAA0319L, KISS1, KLC1, LEP, LGALS12, LILRA6, LIPE, LPL, LRRC25, LVRN, MAGEA12, MAN1C1, MAN2B1, MAN2C1,
MAP2, MCOLN1, MEPE, MGRN1, MPP3, MTARC1, MYT1L, NAGLU, NARF, NCKAP5L, NOL4L, NREP, OSCAR, PAGE4, PAPPA2, PCBP4, PCDHGA6, PCOLCE2, PGK1, PHF21A, PIGS, PILRA, PLAC9, PLCD1, PLD3,
PLIN1, PLPPR2, PNPLA2, POR, PPIL2, PPP1R15A, PPP1R17, PREB, PSAP, PSG1, PSG11, PSG3, PSG4, PSG6, PSG7, PSG8, PSG9, PTPRS, RAB11B, RAB3IL1, RASA4, RASGRP4, RBM5, RELT, RETSAT,
RNF44, RP11-206L10.2, RP4-669L17.8, RSPO3, SDHAP2, SEMA3G, SFRP4, SIDT2, SIGLEC9, SIRPB2, SLC17A6, SLC25A10, SLC29A4, SLC38A10, SLC43A2, SLC7A10, SLC8B1, SMARCC2, SOST, SPI1, SSX1, SVEP1, TAFAZZIN, TALDO1, TKT,
TLE3, TMEM170B, TOM1, TP53BP1, TRARG1, TRIM36, TRPC4AP, TRPV6, TSPAN4, TTLL3, TUBA1A, TUBB, TUBB3, ULK1, USF2, VAT1, VN1R76P, WSB1, ZFAT, ZFP36, ZFP41, ZMIZ1, ZMYND15, ZNF467, ZSWIM1
